Organism: Homo sapiens
Source: Harmonizome dataset GO Biological Process Annotations 2015
Set type: biological process

Genes (113):
- CD36 (CD36 molecule (CD36 blood group))
- GJB2 (gap junction protein beta 2)
- PINK1 (PTEN induced kinase 1)
- LONP1 (lon peptidase 1, mitochondrial)
- FXN (frataxin)
- PPIF (peptidylprolyl isomerase F)
- MMP3 (matrix metallopeptidase 3)
- NFE2L2 (NFE2 like bZIP transcription factor 2)
- FER (FER tyrosine kinase)
- DDIAS (DNA damage induced apoptosis suppressor)
- MGMT (O-6-methylguanine-DNA methyltransferase)
- TMEM161A (transmembrane protein 161A)
- KLF2 (KLF transcription factor 2)
- SETX (senataxin)
- PXN (paxillin)
- PPARGC1B (PPARG coactivator 1 beta)
- ARG1 (arginase 1)
- THBS1 (thrombospondin 1)
- AKR1C3 (aldo-keto reductase family 1 member C3)
- TXNDC8 (thioredoxin domain containing 8)
- TP53INP1 (tumor protein p53 inducible nuclear protein 1)
- RELA (RELA proto-oncogene, NF-kB subunit)
- OXR1 (oxidation resistance 1)
- PNPT1 (polyribonucleotide nucleotidyltransferase 1)
- SPHK1 (sphingosine kinase 1)
- PCGF2 (polycomb group ring finger 2)
- SFTPC (surfactant protein C)
- IL18BP (interleukin 18 binding protein)
- ROMO1 (reactive oxygen species modulator 1)
- PYCR1 (pyrroline-5-carboxylate reductase 1)
- MDM2 (MDM2 proto-oncogene)
- PRKAA1 (protein kinase AMP-activated catalytic subunit alpha 1)
- LCN2 (lipocalin 2)
- TXNDC2 (thioredoxin domain containing 2)
- PRKRA (protein activator of interferon induced protein kinase EIF2AK2)
- ZNF580 (zinc finger protein 580)
- ECT2 (epithelial cell transforming 2)
- PAX2 (paired box 2)
- BTK (Bruton tyrosine kinase)
- BNIP3 (BCL2 interacting protein 3)
- ETV5 (ETS variant transcription factor 5)
- ADNP2 (ADNP homeobox 2)
- ALDH3B1 (aldehyde dehydrogenase 3 family member B1)
- SNCA (synuclein alpha)
- APEX1 (apurinic/apyrimidinic endodeoxyribonuclease 1)
- TXN2 (thioredoxin 2)
- SIRT2 (sirtuin 2)
- IL6 (interleukin 6)
- SIRT1 (sirtuin 1)
- ADPRS (ADP-ribosylserine hydrolase)
- STAT6 (signal transducer and activator of transcription 6)
- TRPC6 (transient receptor potential cation channel subfamily C member 6)
- EZH2 (enhancer of zeste 2 polycomb repressive complex 2 subunit)
- PPARGC1A (PPARG coactivator 1 alpha)
- PDK2 (pyruvate dehydrogenase kinase 2)
- VKORC1L1 (vitamin K epoxide reductase complex subunit 1L1)
- TRAF2 (TNF receptor associated factor 2)
- HDAC6 (histone deacetylase 6)
- GPX1 (glutathione peroxidase 1)
- KCNC2 (potassium voltage-gated channel subfamily C member 2)
- LRRK2 (leucine rich repeat kinase 2)
- NET1 (neuroepithelial cell transforming 1)
- HTRA2 (HtrA serine peptidase 2)
- CYP1B1 (cytochrome P450 family 1 subfamily B member 1)
- SLC25A24 (solute carrier family 25 member 24)
- PKD2 (polycystin 2, transient receptor potential cation channel)
- G6PD (glucose-6-phosphate dehydrogenase)
- ETS1 (ETS proto-oncogene 1, transcription factor)
- DHRS2 (dehydrogenase/reductase 2)
- COQ7 (coenzyme Q7, hydroxylase)
- MAPK8 (mitogen-activated protein kinase 8)
- RAD52 (RAD52 DNA repair protein)
- MAPK7 (mitogen-activated protein kinase 7)
- KLF4 (KLF transcription factor 4)
- AXL (AXL receptor tyrosine kinase)
- ZNF277 (zinc finger protein 277)
- ABL1 (ABL proto-oncogene 1, non-receptor tyrosine kinase)
- CPEB2 (cytoplasmic polyadenylation element binding protein 2)
- MPV17 (mitochondrial inner membrane protein MPV17)
- FOS (Fos proto-oncogene, AP-1 transcription factor subunit)
- FABP1 (fatty acid binding protein 1)
- VRK2 (VRK serine/threonine kinase 2)
- CRYGD (crystallin gamma D)
- AGAP3 (ArfGAP with GTPase domain, ankyrin repeat and PH domain 3)
- PARP1 (poly(ADP-ribose) polymerase 1)
- FOXO1 (forkhead box O1)
- DPEP1 (dipeptidase 1)
- RBM11 (RNA binding motif protein 11)
- AIF1 (allograft inflammatory factor 1)
- PRKD1 (protein kinase D1)
- OSER1 (oxidative stress responsive serine rich 1)
- NFE2L1 (NFE2 like bZIP transcription factor 1)
- TXNL1 (thioredoxin like 1)
- ANXA1 (annexin A1)
- PRDX3 (peroxiredoxin 3)
- MT3 (metallothionein 3)
- MAP3K5 (mitogen-activated protein kinase kinase kinase 5)
- PRDX2 (peroxiredoxin 2)
- FOXO3 (forkhead box O3)
- AQP1 (aquaporin 1 (Colton blood group))
- PTPRK (protein tyrosine phosphatase receptor type K)
- NR4A2 (nuclear receptor subfamily 4 group A member 2)
- PARK7 (Parkinsonism associated deglycase)
- TPM1 (tropomyosin 1)
- SELENOS (selenoprotein S)
- MGST1 (microsomal glutathione S-transferase 1)
- PRDX5 (peroxiredoxin 5)
- RHOB (ras homolog family member B)
- TNFAIP3 (TNF alpha induced protein 3)
- KDM6B (lysine demethylase 6B)
- CDK1 (cyclin dependent kinase 1)
- PLEKHA1 (pleckstrin homology domain containing A1)
- CDK2 (cyclin dependent kinase 2)

Gene list: cellular response to oxidative stress
Any process that results in a change in state or activity of a cell (in terms of movement, secretion, enzyme production, gene expression, etc.) as a result of oxidative stress, a state often resulting from exposure to high levels of reactive oxygen species, e.g. superoxide anions, hydrogen peroxide (H2O2), and hydroxyl radicals. (Gene Ontology, GO_0034599)
Link: http://amigo.geneontology.org/amigo/term/GO:0034599
